microRNA set: RNF219-AS1
Species: Homo sapiens
Database: miEAA, NPInter precursor

microRNAs (3):
hsa-mir-150 hsa-mir-216b hsa-mir-32
